# H3K4me2 myotube hg19

Organism: Homo sapiens
Source: Enrichr library ENCODE Histone Modifications 2015
Set type: genes marked by a histone modification in a cell type, from ChIP-seq
Resource: http://genome.ucsc.edu/ENCODE/downloads.html

Genes (2000):
AARD, AARSD1, ABCC4, ABCD2, ABCG2, ABHD11, ABRA, ABTB1, ACADS, ACAT2, ACBD7, ACIN1, ACOT12, ACP1, ACP3, ACSS3, ACTR1A, ACTRT3, ACY1, ADAM23, ADAMTS17, ADAMTS20, ADAMTS3, ADAT2, ADGB,
ADGRD1, ADGRG6, ADGRV1, ADH5, ADI1, ADPRM, ADRA2A, AFDN-DT, AFG2A, AFTPH, AGBL4, AHCTF1, AHI1, AHI1-DT, AHSA1, AIFM1, AKAIN1, AKAP5, AKR1B15, AKT3, ALDH1L1, ALDH2, ALDH3A1, ALG10B, ALG8,
ALKBH4, AMBRA1, AMN1, ANAPC1, ANKRD13D, ANKRD16, ANKRD18A, ANKRD18DP, ANKRD20A5P, ANKRD22, ANKRD26, ANKRD29, ANKRD31, ANKRD35, ANKRD40, ANKRD45, ANKRD49, ANKRD55, ANKRD6, ANKRD63, ANKS3, ANO5, ANXA4, AOX1, AP1AR,
AP2A1, AP3B2, AP4S1, AP5B1, AP5Z1, APC2, APEX2, APH1B, APLF, APOBEC3F, APOL6, APOM, ARFIP2, ARG2, ARHGAP33, ARHGEF37, ARID3B, ARID5B, ARL2, ARL2-SNX15, ARL6, ARMC3, ARMC5, ARMC6, ARMC7,
ARMCX6, ARMH1, ARMH4, ARSA, ARSI, ARSK, ART1, ARTN, ARVCF, ASAP1, ASB16, ASB18, ASB4, ASH2L, ASXL3, ATF6, ATG10, ATG16L2, ATG3, ATG4B, ATP13A2, ATP1A3, ATP1B2, ATP5MC1, ATP5MK,
ATP5PB, ATP6V0A1, ATP6V0D1, ATP8A2, ATRIP, ATXN7L1, AURKAIP1, B3GNT4, B3GNT9, B9D2, BATF2, BCAM, BCAS2, BCAS3, BCKDHA, BCKDHB, BCL11B, BCL2, BCL2A1, BCO1, BCO2, BCRP3, BDKRB1, BDKRB2, BEX2,
BEX4, BEX5, BGLAP, BHLHE22, BICDL1, BICRAL, BIRC3, BLM, BLNK, BLVRB, BMP2, BMP3, BMP8B, BMPER, BOC, BORCS7, BORCS7-ASMT, BORCS8, BORCS8-MEF2B, BPHL, BPNT1, BRCA1, BRD8, BRF1, BRINP1,
BRIP1, BSCL2, BSDC1, BSN-DT, BST1, BSX, BTN3A1, BTN3A2, BZW2, C10orf53, C11ORF48, C11orf71, C12orf42, C14orf180, C14orf93, C16orf86, C18ORF21, C18orf54, C19orf44, C1GALT1C1, C1orf115, C1orf54, C1QTNF2, C22orf23, C3orf62,
C3orf70, C4orf36, C4orf51, C5orf22, CA11, CA5B, CABCOCO1, CACNA1C, CACTIN-AS1, CADM1, CADM2, CADPS, CALB2, CALHM4, CAMK4, CAMTA1, CAMTA2, CAND2, CAPG, CAPN5, CAPRIN2, CAPS2, CARD8-AS1, CASK, CASP8AP2,
CATSPERE, CBX2, CBX7, CBY1, CC2D2A, CCDC122, CCDC13, CCDC134, CCDC136, CCDC137, CCDC138, CCDC150, CCDC163, CCDC17, CCDC174, CCDC175, CCDC181, CCDC24, CCDC34, CCDC57, CCDC62, CCDC69, CCDC82, CCDC85B, CCDC97,
CCN4, CCNA1, CCND2, CCNI2, CCS, CCT7, CD109, CD2BP2, CDC123, CDC20B, CDC25C, CDC6, CDHR1, CDK19, CDKN2A, CDKN3, CEBPA, CEBPZ, CENATAC, CENPA, CENPH, CENPO, CENPP, CEP135, CEP162,
CEP290, CEP41, CEP43, CEP70, CEP72, CEP83, CETN3, CFAP119, CFAP144, CFAP161, CFAP20DC, CFAP210, CFAP221, CFAP251, CFAP263, CFAP276, CFAP46, CFAP68, CFAP73, CFAP77, CFAP90, CFAP91, CFAP92, CGN, CHAC2,
CHAF1B, CHERP, CHMP1A, CHRD, CHRM1, CHRM2, CHRNA7, CHST6, CHST8, CIDEA, CIDECP1, CIMAP1C, CIMAP3, CIMIP5, CIP2A, CIT, CITED1, CKAP2L, CKMT2, CLASP1, CLBA1, CLCF1, CLDN1, CLEC3B, CLGN,
CLIP2, CLMN, CLP1, CLPSL2, CLRN1-AS1, CLSTN1, CLSTN3, CLXN, CMAHP, CNIH2, CNIH3, CNOT3, CNPY4, CNST, CNTN5, CNTNAP1, CNTNAP2, CNTNAP5, COA1, COA6, COIL, COL21A1, COL24A1, COMMD10, COMMD9,
COPG1, COQ5, CORO1A, COX11, COX6A2, COX7A2, CPA6, CPAP, CPD, CPE, CPEB1, CPNE4, CPSF7, CPT1B, CPT1C, CPVL, CR1, CR1L, CRABP2, CRACDL, CREB5, CREG1, CRELD2, CRIPT, CRNDE,
CRNKL1, CROCC, CRYBG1, CRYL1, CSF1R, CSF3, CSPG4, CSRNP3, CSTF2, CTDSPL, CTNNBIP1, CTNS, CTSC, CTSF, CTTNBP2, CTU1, CTU2, CX3CL1, CXCL1, CXCL14, CXXC1P1, CYB561D2, CYB5D2, CYB5R2, CYP26B1,
CYP27A1, CYP39A1, CYP4V2, CYSRT1, DAB2IP, DACH1, DACT1, DAW1, DBI, DBX2, DCAF12L2, DCAF13, DCC, DDIT4L, DDO, DDX12P, DDX23, DDX59, DEF8, DELE1, DENND6B, DESI1, DGCR6L, DGKG, DGKZ,
DHCR7, DHDH, DHODH, DHRS4, DHRS7C, DHX57, DIPK1A, DIRAS3, DISP1, DISP2, DISP3, DKFZP434J0226, DKFZP566F0947, DKFZP586I1420, DLL4, DMRT2, DMRT3, DNAAF11, DNAAF3, DNAH11, DNAH12, DNAH6, DNAH7, DNAH8, DNAI3,
DNAJA3, DNAJB2, DNAJC10, DNAJC17, DNAJC6, DNER, DNLZ, DNMT3A, DNPH1, DOCK8, DOK1, DONSON, DPH5, DPY19L2, DPY19L2P4, DPY19L3, DPY30, DPYSL2, DRC1, DSCC1, DSN1, DST, DTD2, DTNA, DTX3L,
DUS4L, DUSP23, DUSP28, DYDC1, DYDC2, DYNC2I1, DYNC2I2, DYNLRB1, DYNLRB2, DYNLT2B, DYNLT5, DYRK3, DZANK1, DZIP3, ECD, ECM2, ECRG4, EDA, EEF1AKMT2, EEF1G, EEF2, EEIG2, EFCAB10, EFCAB12, EFCAB13,
EFS, EGFEM1P, EGR4, EHHADH, EIF3I, EIF3L, EIF4ENIF1, EIF5A, EIF5B, ELAPOR1, ELAPOR2, ELFN2, ELL3, ELP2, ELP3, EMC3, EMC4, EMC7, EMG1, EML5, EN2, ENO4, ENPP1, ENPP4, ENPP5,
ENSA, ENY2, EPHX2, EPHX4, EPOP, ERAL1, ERBB2, ERCC1, ERCC4, ERCC6L, ERCC6L2-AS1, ERG28, ERI2, ERICH6, ERLEC1, ERMAP, ERMARD, ERP29, ESM1, ESR2, ESRRA, EVA1C, EXO1, EXOC3, EXOSC9,
F10, F2RL1, F3, FAF2, FAM114A2, FAM120A2P, FAM124A, FAM149A, FAM149B1, FAM151B, FAM161B, FAM174C, FAM180A, FAM181B, FAM184B, FAM216A, FAM225A, FAM24B, FAM24B-CUZD1, FAM3A, FAM47E-STBD1, FAM50B, FAM86FP, FANCA, FANCI,
FASN, FAXC, FBF1, FBLN7, FBXL6, FBXO25, FBXO40, FBXO43, FBXO45, FCHSD1, FCRLB, FCSK, FEN1, FER1L5, FGF14-IT1, FGFR4, FHAD1, FHIT, FIGNL1, FLJ22184, FLJ35024, FLJ36777, FLJ43390, FLJ45513, FLT3,
FLYWCH2, FMO4, FMOD, FOSL1, FOXRED2, FRA10AC1, FREM2, FRMD3, FRMD8, FRMPD4, FSD1, FTCDNL1, FUCA1, FUZ, FZD4, FZD5, GABRA3, GADL1, GALNS, GAN, GARIN5A, GAS2L2, GATA4, GATC, GBGT1,
GBX1, GCA, GCHFR, GDAP1L1, GDF7, GET3, GFUS, GGH, GGPS1, GGT1, GIMAP2, GIN1, GINM1, GINS2, GIPR, GJB2, GJD4, GK, GLI3, GLIDR, GLOD4, GLRA3, GM2A, GMDS, GMPR,
GNG4, GNMT, GNPDA1, GNPTG, GOLT1B, GOT1, GPAM, GPATCH4, GPBP1L1, GPC5, GPR152, GPR153, GPR21, GPR27, GPR68, GPR83, GPRASP3, GRAMD1B, GRIA2, GRID1, GRK6, GRWD1, GSTM4, GSTO2, GSX1,
GTF3C2, GTPBP10, GTSE1, GUCD1, GUSBP5, H2AC17, H2BC14, H2BC18, H2BC21, H2BC26, H2BC6, H2BC8, H3C7, H4C3, HACD4, HACL1, HADHA, HADHB, HAND2, HAP1, HAR1B, HARS2, HAUS5, HBP1, HCG11,
HDAC1, HDAC11, HDHD2, HECTD2, HELLS, HERC5, HES4, HEYL, HHEX, HIRA, HIRIP3, HJURP, HLA-H, HLF, HMGA1P7, HMGCLL1, HMOX2, HOMEZ, HOOK1, HOXA4, HOXB13, HOXD1, HOXD13, HP1BP3, HPCA,
HPCAL4, HPDL, HPSE, HR, HRH1, HRH3, HS3ST4, HSD17B11, HSD17B7, HSPA2, HSPA6, HSPE1, HSPE1-MOB4, HTR1E, HTR3E, HYAL3, HYDIN, HYKK, ICAM1, IDH3A, IDH3B, IDUA, IFI27L2, IFITM3, IFT172,
IFT22, IFT27, IFT52, IFT56, IGSF9, IKBKE, IL10RA, IL17D, IL1B, IL1RAPL1, IL4I1, INAVA, ING2, INGX, INKA1, INO80, INPP5F, INSR, INTS14, INTS4, IPMK, IQCB1, IQGAP2, IRAK3, IRAK4,
IRF2BP1, IRF8, IRX6, ISCA2, ISG20, ISM2, ISY1, ISY1-RAB43, ITFG1, ITGB1BP1, ITPR3, ITPRIPL1, JAKMIP1, JAZF1-AS1, JUNB, KANK3, KBTBD4, KCNA1, KCNE4, KCNG1, KCNJ11, KCNJ4, KCNK5, KCNK9, KCNQ5,
KCNS2, KCNS3, KCNT1, KCNT2, KCTD4, KCTD5, KHDC4, KIAA0319, KIAA0825, KIF14, KIF20A, KIF20B, KIF2C, KIF4A, KIF6, KIF9, KIRREL2, KIT, KLC4, KLHL18, KLHL22, KLHL29, KNDC1, KREMEN1, KRTAP1-5,
L3MBTL3, LANCL1, LCA5, LDAH, LDHC, LEFTY2, LETM1, LGALS17A, LGALSL, LGI2, LGI4, LHFPL1, LHFPL3, LHPP, LHX2, LIMA1, LINC00092, LINC00111, LINC00114, LINC00235, LINC00466, LINC00619, LINC00652, LINC00852, LINC00954,
LINC01530, LINC02908, LINS1, LOC100128071, LOC100128252, LOC100128822, LOC100130093, LOC100130522, LOC100130987, LOC100130992, LOC100131067, LOC100131347, LOC100131366, LOC100132111, LOC100132146, LOC100132356, LOC100132526, LOC100132707, LOC100133091, LOC100133957, LOC100216001, LOC100271702, LOC100271832, LOC100271836, LOC100288069,
LOC100288181, LOC100288846, LOC100289178, LOC100289511, LOC100292680, LOC100379224, LOC100505549, LOC100505702, LOC100505715, LOC100505854, LOC100505894, LOC100505933, LOC100506023, LOC100506385, LOC100506874, LOC100506895, LOC100506930, LOC100506994, LOC100507053, LOC100507055, LOC100507462, LOC100507564, LOC100507589, LOC100652759, LOC144486,
LOC147804, LOC148413, LOC149773, LOC151174, LOC151658, LOC219347, LOC253039, LOC283143, LOC283194, LOC283481, LOC284798, LOC285540, LOC387723, LOC389033, LOC399815, LOC400456, LOC400752, LOC401463, LOC439949, LOC440288, LOC441242, LOC442421, LOC641298, LOC643037, LOC643387,
LOC643733, LOC643770, LOC644145, LOC644554, LOC646324, LOC646851, LOC647323, LOC648987, LOC728024, LOC728613, LOC728819, LOC729156, LOC729234, LOC729852, LOC729911, LOC730102, LOC81691, LOC90834, LRFN3, LRRC14B, LRRC4, LRRC58, LRRC71, LRRIQ1, LRRK2,
LRRN2, LRRTM3, LRTM1, LRWD1, LSM7, LSMEM2, LTBP1, LTBP3, LTC4S, LYPD5, LYRM2, LYRM7, LYSMD1, LYSMD3, MAGI2, MAGOH, MAL2, MAN1B1, MAN2C1, MANEA, MANSC1, MAP1LC3B2, MAP2K6, MAP2K7, MAP3K13,
MAP3K9, MAPKAPK3, MARCHF10, MARK1, MARK2P9, MAU2, MC4R, MCC, MCCC2, MCF2L, MCIDAS, MCM10, MCM3, MCM3AP-AS1, MCM5, MCPH1, MDK, MDN1, MED1, MED25, MED28, MED7, MEFV, MERTK, METTL18,
METTL25, METTL26, METTL27, MFAP3, MFSD2B, MGARP, MGMT, MIDN, MIF, MIGA2, MIMS1, MIPOL1, MIR1203, MIR124-1, MIR1288, MIR129-2, MIR132, MIR137, MIR155, MIR185, MIR2682, MIR30D, MIR3165, MIR338, MIR3621,
MIR3654, MIR3664, MIR4263, MIR4479, MIR4669, MIR4683, MIR4687, MIR583, MIR611, MIR718, MIR93, MIR933, MIS18A, MISO1, MITF, MKI67, MLF1, MLPH, MLXIPL, MMP28, MNX1-AS1, MOCS2, MOGAT1, MORC2-AS1, MORN2,
MPP7, MPV17L, MPV17L2, MPZL2, MPZL3, MRE11, MRGPRE, MRM2, MRM3, MRNIP, MRPL1, MRPL12, MRPL20, MRPL30, MRPL39, MRPL43, MRPL46, MRPL47, MRPL9, MRPS11, MRPS24, MRPS27, MRPS7, MSI1, MSL3B,
MSS51, MT1L, MTARC2, MTERF4, MTF1, MTFR2, MTG2, MTHFSD, MTIF2, MTMR11, MTMR7, MTOR, MTRFR, MTTP, MUTYH, MVK, MX1, MX2, MXD3, MYBL1, MYCBPAP, MYG1, MYLK2, MYO1D, MYO3B,
MYO5B, MYO5C, MYO6, MYORG, MYRIP, NAA15, NAA80, NACAD, NAGA, NALF1, NAT10, NCKAP5, NDUFA9, NDUFAF1, NDUFAF3, NDUFAF7, NDUFB11, NDUFS1, NDUFS3, NDUFV3, NECAB1, NECAP1, NECTIN1, NEFH, NEFL,
NEK2, NEK9, NELFB, NEMP1, NEMP2, NEO1, NEU1, NEU2, NEU3, NEURL3, NEUROG2, NFE2L3, NFS1, NGDN, NHLRC1, NHSL2, NICN1, NIF3L1, NIPA1, NIPSNAP3B, NKAPL, NKD1, NKX2-3, NKX3-2, NLK,
NMB, NMBR, NME6, NMI, NMRK1, NMU, NOL3, NOL8, NOP2, NOTO, NPEPL1, NPM2, NPM3, NPY, NQO2, NR1H2, NR2C2, NRK, NRROS, NSMCE1, NSUN3, NT5M, NUDCD1, NUDT1, NUDT10,
NUDT16, NUDT2, NUDT21, NUDT22, NUDT6, NUP188, NUP54, NUP93, NVL, NXPE1, NXPH2, OAF, OAS2, OFD1, OGDHL, OGFOD1, OLIG1, ORC4, OSBP2, OSR2, OTUD4, OTULINL, OXLD1, P2RX6, P3H4,
PA2G4P4, PACRGL, PAIP2B, PAK1, PAK1IP1, PAK6-AS1, PALM2AKAP2, PAN2, PARPBP, PAX2, PBX4, PCDH15, PCDH8, PCDHA3, PCDHA7, PCDHB1, PCDHB10, PCDHB12, PCDHB13, PCDHB14, PCDHB3, PCDHB6, PCDHB9, PCDHGA10, PCDHGA6,
PCDHGC5, PCIF1, PCLAF, PCLO, PCNT, PCSK6, PDAP1, PDCD11, PDE7A, PDK3, PDPR, PDSS1, PDX1, PEAK3, PEMT, PER3, PES1, PEX10, PEX11A, PEX13, PEX26, PEX3, PF4, PFKM, PGAM2,
PGAP6, PGLS, PGM5, PHACTR1, PHB1, PHB2, PHC1, PHF7, PHKA2, PHKG1, PHOSPHO2, PHOSPHO2-KLHL23, PHYHD1, PHYKPL, PIAS3, PIGA, PIGF, PIGK, PIGU, PIGX, PIK3R2, PILRB, PJA2, PKHD1L1, PKMYT1,
PKP2, PLA2G4C, PLCXD1, PLD2, PLEK2, PLEKHH1, PLEKHH3, PLLP, PLOD2, PLOD3, PLPPR1, PLPPR4, PLS1, PLXNA4, PLXNC1, PMS2, PMVK, PNISR, PNMA3, PNPO, PODNL1, POLA1, POLQ, POLR1A, POLR1C,
POLR1H, POLR2B, POLR2I, POLR2K, POLRMT, POMK, POP1, POP4, POP5, POSTN, POU2AF3, POU4F1, PPCS, PPM1M, PPP1R14C, PPP1R1B, PPP1R36, PPP1R37, PPP1R42, PPP1R7, PPP2R3B, PPP2R3C, PPP3R1, PQBP1, PRC1,
PRDM1, PRDM10, PRDX2, PRDX5, PRELID2, PREPL, PRH1-PRR4, PRKACA, PRKAG3, PRKN, PRMT5, PRODH, PRPF3, PRPF31, PRPSAP2, PRR29, PRSS30P, PSMA2, PSMC4, PSMC5, PSMD13, PSMD5, PSME3, PSMG2, PTCD3,
PTDSS2, PTENP1, PTER, PTGS1, PTGS2, PTH2R, PTMS, PTPA, PTPRD, PTRH2, PTRHD1, PWWP2B, PWWP3B, PXYLP1, PYCARD, PYCR1, PYGO2, QARS, QPCTL, QTGAL, R3HDM1, RAB1B, RAB33A, RAB39A, RAB3B,
RAB3IL1, RAB40C, RAB4B, RAB4B-EGLN2, RAB5B, RABEP2, RABGGTA, RAD1, RAD51AP2, RAD9A, RAET1G, RALGAPA2, RAPGEF3, RAPGEF4, RARA, RASD2, RASGRP2, RASL11B, RASSF10, RASSF6, RAVER1, RBBP4, RBIS, RBM10, RBM34,
RBM42, RBM5-AS1, RBMX2, RBP4, RCAN3, RCAN3AS, RCE1, RDH13, REEP1, REEP4, RELA, RELL2, REM1, RERG, RETREG3, RFC3, RFK, RFWD3, RGL3, RGR, RGS10, RGS5, RHBDF2, RHBDL2, RHBG,
RHCG, RHEBL1, RHOJ, RHPN1-AS1, RIBC2, RIC8A, RIC8B, RIMKLB, RIMS1, RIPOR3, RMI2, RNASEH1, RNASEH1-DT, RNASET2, RND1, RNF139, RNF166, RNF167, RNF170, RNF182, RNF20, RNF25, RNF43, RNLS, RNMT,
RNU4ATAC, ROMO1, RPA1, RPAP3, RPF2, RPGR, RPL21P44, RPL39L, RPP25L, RPP40, RPRM, RPS2, RPS25, RPS5, RPS6KA4, RPSA2, RPUSD1, RRP36, RRP7A, RRP7BP, RSAD1, RSAD2, RSPH1, RSPH14, RSPH4A,
RTN1, RTP4, RTTN, RUNDC1, RUNDC3B, RUNX2, RUSC2, RUSF1, RYR3, SACK1B, SACK1H, SAMD12, SAPCD2, SARS2, SBDS, SBSPON, SCAND3, SCG2, SCG3, SCGN, SCLY, SCN3A, SCN3B, SCN9A, SCNM1,
SCO1, SCRIB, SDC1, SDF2, SDHAP3, SDHD, SEC22C, SEC23A, SELENOF, SEMA3A, SEMA3B, SEMA3G, SENP1, SEPHS1, SEPSECS, SEPTIN7P9, SERGEF, SERHL2, SERP2, SERPINA5, SERPINB9P1, SETBP1, SETD2, SETD3, SETD4,
SF3B6, SFRP2, SFXN3, SGMS1, SGO1, SGO2, SGPP2, SGSH, SGSM1, SH2D4A, SH2D5, SH3RF2, SHARPIN, SHH, SHISAL2A, SHOC2, SIGMAR1, SIRT5, SKA1, SKOR1, SLAIN1, SLC12A9, SLC15A1, SLC16A12, SLC17A8,
SLC18B1, SLC19A3, SLC25A11, SLC25A18, SLC25A19, SLC25A34, SLC25A39, SLC25A40, SLC25A48, SLC26A11, SLC26A2, SLC26A6, SLC27A6, SLC29A2, SLC2A8, SLC30A2, SLC30A6, SLC31A1, SLC33A2, SLC35A4, SLC35B1, SLC35F1, SLC38A10, SLC38A12, SLC38A4,
SLC39A1, SLC45A4, SLC4A11, SLC50A1, SLC51B, SLC52A2, SLC66A1, SLC66A1LP, SLC66A3, SLC68A1, SLC6A20, SLC7A3, SLC7A4, SLC7A7, SLCO3A1, SLCO4C1, SLEAR, SLIRP-OT1, SLIT3, SMIM26, SMPD2, SMPD3, SMS, SMYD4, SNAI3,
SNCB, SNHG10, SNORA13, SNORA16B, SNORA40, SNORA46, SNORA50C, SNORD49B, SNORD54, SNRNP200, SNX1, SNX14, SNX22, SNX24, SNX32, SOCS1, SOWAHA, SOWAHC, SPA17, SPAG4, SPAG6, SPATA33, SPATA4, SPATA7, SPATS1,
SPC25, SPCS1, SPHK1, SPINT2, SPMIP4, SPPL2B, SPSB4, SRCAP, SRM, SRRD, SRRM3, SRSF2, SSBP1, SSBP3, SSH2, ST3GAL3, STAC, STAG3, STARD8, STAT5A, STEAP1B, STEAP2, STEAP4, STIL, STK32C,
STK36, STX4, STX5, STX6, STXBP4, SUGP2, SUGT1, SUGT1P1, SULT1C4, SUPT3H, SUPT6H, SURF1, SURF2, SUV39H2, SVOP, SYBU, SYCE2, SYCP2L, SYF2, SYN1, SYT14, SYT9, SYTL3, TAC1, TACR3,
TADA3, TAF1A, TAF2, TAF5L, TAF6L, TAGLN3, TATDN3, TBC1D16, TBC1D24, TBC1D9, TBCC, TBL3, TBX21, TBXT, TCEAL7, TCEANC, TCN2, TDP2, TDRP, TEC, TECPR1, TECPR2, TEDC2, TEFM, TEKT2,
TEKT4, TENT5B, TENT5C, TEPSIN, TESC, TFAM, TFB1M, TFPI2, TGFA, THAP10, THAP12, THAP7, THOC1, THOC5, THOC7, THUMPD2, THYN1, TIAM1, TIGD7, TIMELESS, TIMM10, TIMM10B, TIMM8B, TIRAP, TLCD1,
TLE1, TLX1, TM4SF18, TM7SF3, TM9SF1, TMCO4, TMED1, TMED2, TMED8, TMEM102, TMEM106A, TMEM116, TMEM121B, TMEM128, TMEM138, TMEM143, TMEM147, TMEM14A, TMEM171, TMEM179, TMEM208, TMEM229B, TMEM230, TMEM232, TMEM234,
TMEM25, TMEM250, TMEM252, TMEM258, TMEM45A, TMEM52, TMEM54, TMEM59L, TMEM67, TMEM74, TMEM87A, TMOD1, TMTC2, TMTC3, TMX2, TMX2-CTNND1, TNFAIP8, TNFSF9, TOB2P1, TOMM20L, TOMM40, TOMM5, TONSL, TOP2A, TOPBP1,
TOR1A, TOX4, TP63, TPPP, TPR, TRAF1, TRAIP, TRAPPC11, TRAPPC13, TRAPPC2, TRAPPC2B, TRAPPC2L, TRAPPC8, TRIAP1, TRIM25, TRIM6-TRIM34, TRIOBP, TRMT10A, TRMT2A, TRMT6, TRPA1, TRPT1, TSC1, TSC2, TSG101,
TSNARE1, TSPAN10, TSPAN11, TSPAN8, TSR3, TSSK3, TTC23L, TTC27, TTC29, TTC38, TTK, TTLL1, TTLL13, TTLL5, TTPA, TUBB2A, TUBG1, TUFM, TUT1, TWNK, TXN2, TYK2, TYW5, UBE2A, UBE2C,
UBE2D4, UBE2W, UBL7, UBR4, UBTD1, UBXN8, UCHL3, UCHL5, UCN3, UFSP1, ULBP2, ULBP3, UNC50, UNC5A, UNC5CL, UQCR10, UQCR11, UQCRB, UQCRC2, USE1, USP20, USP40, USP43, USP49, UTP25,
VAT1L, VAV3, VEPH1, VMP1, VPS11, VPS13B, VPS16, VPS33A, VPS50, VPS53, VSTM2A, VTI1A, VTRNA2-1, VWA2, WASF2, WASH2P, WASHC2A, WBP4, WDR17, WDR3, WDR45, WDR54, WDR73, WDR75, WDR77,
WDR93, WFIKKN2, WHAMMP2, WHAMMP3, WIF1, WSB2, XAB2, XKR4, XPO7, YBX3P1, YIPF1, YIPF3, YME1L1, YWHAH-AS1, ZAR1, ZBBX, ZBED3, ZBED6, ZBED8L, ZBP1, ZBTB26, ZBTB45, ZBTB7A, ZBTB7B, ZBTB8A,
ZBTB8B, ZC3H12D, ZC3H3, ZCCHC17, ZCCHC9, ZDHHC16, ZFP28, ZFP3, ZFP69B, ZFX, ZHX3, ZIK1, ZMYND10, ZNF10, ZNF101, ZNF112, ZNF132, ZNF142, ZNF143, ZNF174, ZNF18, ZNF213, ZNF214, ZNF221, ZNF223,
ZNF286B, ZNF300, ZNF302, ZNF321P, ZNF324B, ZNF333, ZNF33B, ZNF384, ZNF385B, ZNF391, ZNF420, ZNF43, ZNF432, ZNF440, ZNF444, ZNF454, ZNF461, ZNF462, ZNF467, ZNF470, ZNF491, ZNF492, ZNF501, ZNF503-AS2, ZNF506,
ZNF510, ZNF524, ZNF525, ZNF527, ZNF528, ZNF529, ZNF547, ZNF561, ZNF566, ZNF573, ZNF582, ZNF584, ZNF585A, ZNF589, ZNF594, ZNF600, ZNF611, ZNF613, ZNF620, ZNF660, ZNF662, ZNF696, ZNF700, ZNF703, ZNF721,
ZNF724, ZNF747, ZNF75A, ZNF761, ZNF77, ZNF773, ZNF775, ZNF783, ZNF79, ZNF790, ZNF791, ZNF804A, ZNF83, ZNF837, ZNF84, ZNF845, ZNF883, ZNHIT1, ZNHIT3, ZNRF2P1, ZNRF2P2, ZSCAN22, ZSWIM2, ZSWIM5, ZWINT
